RPH3A (Homo sapiens): relations recorded in curated interaction databases

RPH3A interacts with ADD2 (BioGRID/HPRD) [PMID 7707875, 7999065]; ALOX15B (IntAct/BioGRID) [PMID 28514442, 33961781]; APPL1 (BioGRID) [PMID 33961781]; CAND1 (BioGRID) [PMID 29367474]; CASK (IntAct/BioGRID/HPRD) [PMID 11377421]; CFAP298 (IntAct) [PMID 35914814]; DOC2B (IntAct/BioGRID) [PMID 28514442, 33961781]; GCH1 (BioGRID/HPRD) [PMID 7802677]; MYO5A (BioGRID) [PMID 21349835]; NRXN1 (HPRD) [PMID 8901523]; NTRK1 (BioGRID) [PMID 25921289]; PALS1 (IntAct/BioGRID) [PMID 28514442, 33961781]; PRKN (BioGRID) [PMID 35509820]; PRNP (IntAct/BioGRID) [PMID 29791485]; RAB15 (HPRD) [PMID 12578829]; RAB27A (IntAct/BioGRID/HPRD) [PMID 12578829, 28514442, 33961781]; RAB27B (IntAct/BioGRID) [PMID 32296183]; RAB3A (IntAct/BioGRID/HPRD) [PMID 8636125, 10025402, 12937130, 25416956]; RAB3B (BioGRID/HPRD) [PMID 8636125]; RAB8A (IntAct/BioGRID/HPRD) [PMID 12578829, 28514442, 33961781]; RAB8B (IntAct/BioGRID) [PMID 28514442, 33961781]; SH3KBP1 (BioGRID) [PMID 33961781]; SNAP25 (BioGRID) [PMID 29367474]; SYDE1 (BioGRID) [PMID 33961781]; TP63 (IntAct/BioGRID) [PMID 28514442, 33961781].
RPH3A interacts with UBE3A (IntAct/BioGRID) [PMID 28514442, 29426014, 33542309, 33961781]; YWHAH (BioGRID/HPRD) [PMID 12871946].